# congenital myopathy 9A

Organism: Drosophila melanogaster
Source: Alliance of Genome Resources disease annotations
Evidence codes: IEA electronic annotation

A congenital myopathy that is characterized by neonatal hypotonia, poor feeding, fractures of the long bones, and respiratory insufficiency and that has material basis in homozygous mutation in the FXR1 gene on chromosome 3q28.

Associated genes (1):
- Fmr1 (Fragile X messenger ribonucleoprotein 1): implicated via orthology, IEA based on FXR1 (Hsa)

Identifier: DOID:0081343
Synonyms: CMYO9A; CMYP9A; congenital myopathy 9A with respiratory insufficiency and bone fractures; congenital myopathy with respiratory insufficiency and bone fractures; MYORIBF
Parent terms: is a autosomal recessive disease; is a congenital myopathy; is a respiratory failure; is a Bone Fractures
